methylation
Xenopus laevis, Gene Ontology annotations

The process in which a methyl group is covalently attached to a molecule.

Identifier: GO:0032259
Parent terms: is a metabolic process
Child terms with annotated genes: macromolecule methylation (32)
Aspect: biological process
Evidence codes: ISS sequence or structural similarity

Genes annotated directly (2):
- hnmt.S (histamine N-methyltransferase S homeolog): acts upstream of or within, ISS
- hnmt.L (histamine N-methyltransferase L homeolog): acts upstream of or within, ISS

Further genes annotated to more specific terms (32):
alkbh8.S, atpsckmt.S, bud23.L, dimt1.L, emg1.L, emg1.S, fbl.S, ftsj3.L, mettl1.L, mettl14.L, mettl6.L, mettl6.S, ndufaf7.S, nsun2.S, nsun5.L, ntmt1.L, ntmt1.S, prdm12.L, setd6.L, smyd2.L, smyd2.S, tfb1m.L, tgs1.L, tgs1.S, trmt13.L,
trmt5.L, trmt6.L, trmt6.S, trmt61a.L, trmt61b.L, wdr4.S, zcchc4.S
